Organism: Mus musculus
Source: Gene Ontology annotations
Aspect: biological process
Evidence codes: IEA electronic annotation; ISO sequence orthology; ISS sequence or structural similarity

Genes annotated directly (1):
- Supv3l1 (suppressor of var1, 3-like 1 (S. cerevisiae)): involved in, ISS; IEA; ISO

GO term: mitochondrial ncRNA surveillance
The set of processes involved in identifying and degrading defective or aberrant non-coding RNA transcripts (ncRNAs) within the mitochondrion.
Identifier: GO:0035945
Synonyms: mitochondrial aberrant ncRNA catabolic process; mitochondrial ncRNA quality control; mitochondrial non-coding RNA surveillance
Parent terms: is a mitochondrial RNA surveillance
